CETIRIZINE HYDROCHLORIDE
Homo sapiens, Harmonizome dataset DGIdb Drug Targets 2026

Link: https://dgidb.org/results?searchType=drug&searchTerms=CETIRIZINE HYDROCHLORIDE
Set type: drug
Association: protein-drug associations by data aggregation and curation
Measurement: association by data aggregation

Genes (7):
TPSD1, TEK, CBFB, RUNX1, IL2RA, CSF2, HRH1
